# small molecule binding

Organism: Xenopus tropicalis
Source: Gene Ontology annotations
Aspect: molecular function
Further genes annotated only to more specific terms: 4255
Evidence codes: IBA biological aspect of ancestor; IEA electronic annotation

Binding to a small molecule, any low molecular weight, monomeric, non-encoded molecule.

Genes annotated directly (6):
- LOC101732409 (serum albumin): enables, IBA
- LOC101732943 (serum albumin 2): enables, IBA
- ptgds (prostaglandin D2 synthase): enables, IEA
- obp (olfactory binding protein): enables, IEA
- alb (albumin): enables, IBA
- mettl17 (methyltransferase like 17): enables, IEA

Identifier: GO:0036094
Parent terms: is a binding
Child terms with annotated genes: acyl binding (1); selenium binding (3); oxygen binding (23); vitamin binding (91); ion binding (4084); organic acid binding (92); alcohol binding (43); hydroxyapatite binding (1); monosaccharide binding (56); quinone binding (12); quaternary ammonium group binding (29); metal cluster binding (48); heterocyclic compound binding (2161)
